Organism: Homo sapiens
Source: DisGeNET, all sources
Class: Finding

Score 0.1 to 0.3 (267):
ADARB2, ADCY3, BMAL1, RERE, BDNF, DST, BRCA1, BYSL, CAMK4, CFL1, CHD2, CHRNA3, CTBP2, CYP19A1, DAG1, DLG2, DNM1, DPYD, EIF4G1, EPHA5, FOXO3, FLT3, NR5A1, FUT8, ACKR1,
GCDH, NR6A1, GGT7, GNAQ, MSH6, GTF2I, HIP1, HLA-A, HTR4, IGF1R, IGSF1, KISS1, AFF3, LEPR, LSP1, SMAD2, MC3R, MFAP3, MSH5, MYO10, PCSK2, PDE4D, ABCB1, PML, PRIM1,
PRKD1, MAP2K5, PTH2R, PTK7, PTPRD, PTPRK, PTPRN2, RORA, RORB, RPS26, RXRG, SATB1, SCN2A, TRA2B, SOX5, SPOCK1, TACR3, TCF4, THRB, NKX2-1, TRPC6, YWHAB, ZBTB35, PRDM2, ALMS1,
SLC14A2, ARID1A, MAD1L1, MADD, HSD17B6, EIF4G3, NOL4, DLK1, BSN, AP4M1, DLGAP2, DLGAP1, KCNB2, NREP, TRIP4, ZRANB2, WSCD2, KDM4A, GREB1, ST18, ECE2, USP34, TBC1D5, DNAJC6, GAB2,
MAGI2, TRIM66, SNAP91, XYLB, AKT3, MBNL2, RBM6, CELF1, NFAT5, ASCC3, SLC27A5, WWP2, ATE1, KLF12, AAK1, FOXJ3, PTGR1, SCMH1, KDM4B, MAST3, KDM4C, DDN, ZC3H4, PLCB1, NEMP1,
SATB2, JADE2, CRTC1, SIRT3, SSBP3, CADM1, TMEM245, OSBP2, USP49, ATRNL1, ZBTB20, KLHL3, CYFIP2, PDE7B, RBMS3, TNRC6A, ANAPC4, NRBF2, TNNI3K, KCNK9, PHF21A, ZC3HC1, UIMC1, RSF1, KDM3B,
LRP1B, BRWD1, RBFOX1, TET2, KCTD9, CDKAL1, CHCHD3, DET1, DZANK1, ZNF331, PRPF40A, ZNF446, VAC14, SULF2, CRTAM, SMARCAD1, SPC25, SLC24A3, TENM2, COG6, RPTOR, USP35, UNC79, BEGAIN, PAPPA2,
EEFSEC, CSMD1, NDST4, NUCKS1, PCDH20, NT5DC2, PCDH15, FTO, CHAC1, WDR25, EFL1, ZFHX4, JHY, IFT56, SEMA6D, TRPM3, SLX4, FAM120B, SEC16B, TRIM41, OLFM2, CADPS2, CPA5, HELQ, CCDC85A,
NOSTRIN, EVI5L, SLC38A10, TBC1D16, NTN5, ZBTB46, MACROD2, DNAH2, LINC02210, RUNDC3B, ZNF483, FAAH2, METTL15, RMST, KLHDC8B, PDILT, MTIF3, BEND6, SYCP2L, SACK1B, STXBP4, KCTD13, ASPHD1, SNX32, PAN3,
LINC01619, SYCE2, MYO1H, HNF1A-AS1, TMEM150B, UNC80, SREK1IP1, C14orf39, KRT18P24, MSANTD1, RTL1, VGLL3, LIN28B, RBM12B, UNC13C, UQCC5, BDNF-AS, IQANK1, THRB-AS1, MIR9-2HG, SKOR2, FUT2BP, LIN28B-AS1, MIR193BHG, CADM3-AS1,
EIF4HP2, STARD4-AS1, NKX2-1-AS1, LINC00649, FZD4-DT, FPGT-TNNI3K, MSH5-SAPCD1, LINC01505, RORA-AS1, LINC01876, LINC02428, LINC02210-CRHR1, LINC01977, LRRC53, LINC02465, PDXDC2P, CRYZL2P-SEC16B

Disease: Age at menarche
UMLS: C1314691
